VERTEBRATE MUSCULAR SYSTEM
Homo sapiens, Enrichr library TISSUES Curated 2025

Set type: genes or proteins expressed in a tissue or cell type
Resource: https://tissues.jensenlab.org/Search

Genes (790):
GJA1, PHF10, PIK3R1, SERPINA1, PDE3A, ECH1, MAPK12, TRIM55, PHTF2, ITGA7, PCMTD1, PAPLN, LMOD3, CSRP3, TCF12, MMADHC, EFEMP1, IDI2, KCNIP2, KLHL41, CRYAB, LCMT1, ATP2B1, BZW1, USO1,
PWP1, MARCO, TNNT2, TRAPPC3, MYL4, MEMO1, CDH15, IRS1, STAT5A, CRHR2, COX6B1, MYH3, SNRPA1, ITGB1BP2, ADSL, RIPK2, TENT5A, COX7A1, IDH3B, SPRR3, CUTC, VGLL2, RPS6KA4, DYNLT1, MYOG,
FYCO1, MRPL46, MYL2, CD63, FBXO44, HAX1, PREX2, LLPH, NPEPPS, NGDN, RPS20, GRB10, NSMCE3, PSMG2, CGRRF1, COX4I1, RPL3L, NOL6, SLC12A9, RPL4, SH3GLB1, NMD3, CD36, LMOD2, SGCD,
ACTR2, RRAD, RBM8A, TP63, POU6F1, TINAGL1, YIPF7, MAP7D3, BCL6, COQ10A, DCUN1D5, ATP5MJ, KCTD20, RABGGTB, NCF1, STAC3, ATP2B4, MYH1, ACTN3, STOML2, SLC25A26, SLIRP, MYL3, PRRC1, SMYD1,
USB1, USP45, CLCN3, RTN4, POLR3GL, SNTB1, GSTA4, PTP4A3, ANK1, SMIM20, APOC2, COLQ, SEH1L, KALRN, TNKS2, ASB10, KCNN4, CYP26B1, TNNI2, SGCB, GALNT5, TENT2, SF3B3, MAPK6, FILIP1,
MALL, EIF3B, TUT7, SDE2, PALMD, STX4, BLVRA, EIF6, MRPL20, NIFK, ATP8A1, HBB, NFATC3, FGGY, HSPB6, MYO18B, MSTN, HTN3, HEXIM1, ABCA10, ADGRE5, MAGED2, ADCY5, EFEMP2, ACTA1,
PGA4, OLR1, SCHIP1, ADAMTS4, PPDPFL, ANKRD9, TNNI1, DOK5, FMO4, PTPRC, SMN2, RPS6KA3, ANP32A, MRPL37, MYF6, BCL7B, DOCK5, VDAC1, PPP1R8, TRDN, CLDN10, DCAF8, MFAP5, TPD52L1, FEM1C,
SMTN, PDE5A, PGM1, UNC13D, NMNAT1, EIF3C, HINFP, ATP2A1, TRIM63, YAF2, HMGCL, PALS1, RDH11, TRIM62, ANKRD2, MYH8, TXLNB, TP53BP1, CRLF3, MYOM3, TCTN1, HOXC6, SON, POLR1F, MIPOL1,
TNNT1, SSB, FILIP1L, LMAN2, EI24, CD99L2, DUSP13A, CTNNBL1, SLAMF7, PIK3AP1, PCBP2, IFIT1, PRKAG3, CRTAC1, CTC1, SELENOW, PHKG1, S100A4, JSRP1, SIKE1, AMOTL1, UCP3, SLC24A3, TEX2, MYH2,
CACNA1C, P2RX1, TMEM156, RASIP1, APOA1, COQ3, PRADC1, COPS2, ZNF770, ANGPTL3, ARRDC2, MIF4GD, MYBPC2, VOPP1, MYL1, PRICKLE1, S100A8, ZNF471, GSTO2, TACC1, SHOX, EIF3K, COQ8A, PMM1, AKT1S1,
BPIFB1, BROX, SLC14A1, CD28, BCL7C, RHBDF2, TNMD, AK1, PATL1, SRL, YTHDF3, LRRFIP2, CCDC85B, HRC, P2RX6, GGCT, PPM1G, ORM2, NUDT6, MYF5, TMEM52, LRRC39, ITGB2, MAP4K3, TMEM101,
WWTR1, ACTA2, TBX1, GYG1, ING3, ABCC5, MEF2D, ACADSB, APOBEC3G, PLEKHA7, NRP1, ABCF3, DOK4, SGCA, DNAJB11, CLTCL1, TACC2, UBXN11, LILRB5, MYH4, NCK1, SCN4A, FLNC, NFYC, CISD2,
FSTL1, CLCN4, ITGB1, SGCZ, PPARGC1A, CCR3, RYR3, MYBPC1, KCNMB1, HSPB1, UBE2Z, SHC1, CYSTM1, PKN1, RPP38, CECR2, VCAN, MMP1, CR2, MRPS7, DIP2B, VIT, MON1A, SSU72, EXOC4,
CLCN2, DDX49, TJP2, H2AZ1, PTGS2, ITGB6, C4BPB, NDUFA5, PEAK1, SYNM, PDE4DIP, SYPL2, FBF1, GPR132, CCDC32, P4HA3, NFU1, PLGLB2, FCHO2, ZC3H7A, MS4A6A, ATP6V1G1, ERAP2, ZNF225, DBNDD2,
GSTM4, CPT1B, PANK3, CNST, MYOM2, RGS1, MAP2K6, NSA2, KYNU, HNRNPL, TTR, SOCS3, ESRRG, GAS2, ATP1B4, SH3GLB2, DDOST, ATP5MK, CELF1, MYPN, MIER1, TMED10, TMX3, XIRP1, PEX6,
CHRNA10, CLPX, TMEM230, PSMB5, PARP8, TTC39B, SLC2A4RG, ARID5B, SS18L1, TIMM44, PRKN, KHSRP, NANOS1, ENTPD1, PPP1CA, FNIP1, ANXA3, VPS37A, SLC25A3, CRNN, CLCN5, BAD, PDHX, TMOD4, BPIFA1,
VLDLR, SPG21, APCS, DPP7, PPP1CC, ARTN, FCGR3B, COX18, PDLIM3, CACYBP, FABP3, SELENBP1, CERT1, FAM50A, MCFD2, ANKRD23, XPO4, ATRAID, DFFA, NR2C2AP, ASB5, CTSS, REXO2, TRIM7, NACA,
GEMIN2, AQP7, HEXIM2, ACO2, MEF2C, PKIA, CA3, HDHD2, ITGB3, KCNMA1, PCOLCE2, HTN1, GPBP1, DAG1, UBA6, MYOM1, FHL2, PLGLB1, MEDAG, ZNF106, DHRS7, MBTD1, CLCN7, SLC41A1, PCNA,
POPDC3, CARD9, TVP23B, TSPAN32, HADHB, KLHL38, CASQ2, CAMK2D, RAD52, TIMM17A, ASB12, CFL2, DHRS4, SDHC, CTSF, PRPF40A, ETFB, CAMK2B, MAP2K7, SLC2A3, MB, DNMBP, ELAC1, BANK1, MYO10,
DOCK11, CAV3, FNTA, YIPF1, KCNA3, PLAAT1, TUBA8, NIPSNAP3B, DTNB, TM9SF3, MCCC1, GDNF, PFKFB3, UGP2, TNNC2, LSMEM1, PRKAA2, PCGF5, RCAN3, UROD, RGS12, AP4B1, PDE11A, FKBP1B, DYSF,
CELF2, PLPPR2, TLN2, ZNF581, SFPQ, SLC4A4, AGER, ANO5, CCND3, CDK5RAP3, SCN1B, APOBEC2, TM6SF1, SLN, PRDX3, XIRP2, WDR81, GSTZ1, EIF4A2, NNT, SIMC1, SUCLG1, PANK1, MTFMT, MID1IP1,
CMYA5, MPC1, EHHADH, SLC31A1, TNNI3, CIART, SLC7A2, SCAMP5, TBC1D10A, PPP1R14A, PCBD2, GNAO1, HADH, KCNA7, SPPL2A, NCAM1, CMSS1, PRKCSH, FUNDC2, PUM3, PLXNA1, MLLT3, HACD1, MYOT, ANAPC15,
PDZD11, POLR1H, CXCL13, ACTN2, FGG, SEC11A, ARHGAP29, RNF103-CHMP3, COX7C, RNF144B, BMP2K, LRFN3, FCRLB, TMEM187, CMBL, PDE7A, RNF114, PARVB, CFH, NECAB3, CLCN6, FRG1, SRPK3, MYH13, RORC,
CNBP, BIN1, PSMC5, ALPK2, CALML6, HYAL2, MESD, MAMSTR, RNF138, ART3, HJV, FAAP20, NAE1, BZW2, MYH7, MRPL49, ZFYVE19, POU5F1, NCOA1, MYOD1, NR4A1, SHISA4, ZNF185, SLC4A7, VNN2,
PRSS36, EIF1AD, EIF3M, KCNJ12, PLA2G4C, ADHFE1, SPTBN1, POU5F2, RNF166, PLXNA2, ARID4B, DMGDH, RMC1, LCOR, SYNPO, MYL12A, UBE2D1, ZFP28, ALDH2, DYRK3, CHMP2A, SLC19A2, PPP1R18, UTP11, CD247,
THRSP, UBE4B, SGF29, MYBPH, MSS51, LRRC2, SLC66A3, APOA2, TCAP, PNOC, TREM1, PSMA6, FBXO32, DCLRE1C, CCDC28B, DENND1A, SNAP25, CACNG1, YWHAG, PLXNA3, RAB1B, MPHOSPH6, SLFN11, SYNE1, MYOZ2,
PCNX4, HOOK2, CLPP, DNTTIP1, ZNF114, NEURL2, BPNT1, CACNA1S, SLC16A12, SDHD, HHATL, SYNPO2, CST3, FKBP7, SYNE3, AEBP1, NFIA, GAMT, SSPN, MEI1, DLC1, MICOS10-NBL1, MYLK2, CENPL, DES,
MTMR6, MUSTN1, TXLNA, MRPL30, HTATIP2, CFHR1, PPP1R1C, TCTN2, P4HB, PTPRU, TNNT3, CYBRD1, HOXC9, BEST1, NSMCE2, IKZF5, TMEM150A, RNF13, FLII, AMPD3, CCN4, NR1D1, CXCL16, SORBS1, SPECC1L,
DCAF5, VAMP1, PPP1R3A, ECM1, TIMD4, TPI1, MEF2B, SMPDL3A, PSME4, EED, SCN7A, ICA1, NEU3, AATF, IFRD2, LEPROT, BAZ2B, IL6ST, AKAP13, FKBP11, NDUFA6, MEF2A, RAB34, MMP3, BTN3A1,
CASQ1, NDUFAB1, KCNA4, RYR1, CPB2, MMP13, ETFRF1, SLC36A4, AOAH, FLNB, ZNF773, MRRF, MYL6B, CHMP6, KDELR3, EYA4, DGKZ, IGFN1, GCN1, MAP3K4, RPL36AL, ZCCHC2, EIF3J, POLR2C, MAPKBP1,
CACNB1, UBFD1, PTPN21, RYR2, KCNN2, CSF2RA, GCSH, NR4A3, CD74, SMPX, TATDN1, ENO3, ANKRD1, INMT, SMN1, SEC14L3, FKBP3, THBS4, MECP2, NDUFA9, PPA2, LDB3, ANTXR2, PLA2G4F, INO80C,
MAFF, MLF1, NEBL, SPTB, ILRUN, HOMER1, CCN5, HAUS1, LAG3, VTA1, ZNF385B, TPM3, PRDM8, TCEAL4, UCP2
